# ZIC5 (Zic family zinc finger 5)

Organism: Homo sapiens
Source: ChEA3 tissue library, cervix
Content: genes co-expressed with the factor in samples of this tissue

Co-expressed genes (300):
MCIDAS, OBSCN-AS1, DNAJC6, MRPS30, GNL3, RP5-862P8.2, CCNE1, CDC25A, HOXC9, GAGE1, STOX2, ZIC2, ZNF77, CDYL2, BCL6B, EPOP, WDR43, SGK1, FBXO9, COQ2, DDX20, ANKRD13C, HSBP1L1, AMIGO1, PRKAA2,
RP11-577H5.1, HOXC11, SH3GL2, PTCD3, PDE4D, QRICH1, HOXC6, SMAD6, PPM1H, CIAO1, NSMCE4A, ZXDA, ZNF831, LRRC46, PEX5, IFRD2, TSEN54, RSAD1, DUSP16, LIFR, TCERG1, DCAF1, SFMBT1, RP13-492C18.2, NPRL2,
FUBP1, RP11-30H9.1, CBX2, GPR37, RP4-714D9.4, TRABD2A, SUPV3L1, FAM217A, MTF2, LGR4, PRMT7, EIF1P4, RP11-381E24.1, YOD1, NADK2, RPL31P59, TPD52L1, SNAP25, PAX6, AMER1, SLC10A5, DNAJA3, ANKRD23, RAVER2, ZSCAN9,
FLAD1, FYN, EPOR, SYDE2, LIN9, ZZZ3, POLR1B, SNRNP48, NR2C1, TLCD4, METAP1D, MCAT, FAM185BP, SRSF2, RP11-520B13.8, KLHL11, GAGE2A, DUTP6, RPL36AP43, SFXN4, NPTX1, RPL37, FRAT2, MAGEA3, ARHGAP21,
ZXDB, CCDC77, RP11-490K7.4, VN1R81P, RNPS1, ACSBG2, ADCY10, TEX56P, DRC4, CD19, MTERF2, RBM26, YY1AP1, TFAP2A, SLF1, TEX15, AF277315.13, CBX8, ASB14, FAM185A, MRI1, ASPNAT, EXO1, IRX3, ACTL8,
HTRA2, PRPF38B, MAGEA6, TLCD4-RWDD3, PDE6C, ULK3, SLC30A1, RP11-114F3.5, CBS, TIMM44, MAPK4, RP11-288C17.3, SLC19A2, PGP, PPT2, ADAT2, FBXO43, SPATA24, CNTF, IL17RB, PIEZO2, NLGN4X, ATF4, USP21, CBX4,
RP11-546B8.6, CPSF6, C20orf202, MAGEA12, USP39, PALMD, HOXD11, SOHLH2, ABHD6, POLG2, PAGE1, PDXP, SETD6, SCML2, GORAB, KITLG, ZNF202, DPH2, TCFL5, RABGGTB, PARP3, RP11-175P13.3, PTPN4, RBAK, NFRKB,
TIMM29, MAT2A, RP11-313M3.1, MSTO1, PDHA1, PIH1D1, UBALD1, KIF2C, BRIX1, MATCAP2, RBM12B, ZNF398, TLL1, ZBTB35, SCO1, ZRANB2, E2F3, UQCC5, RP11-477E3.2, SCRN2, PKN3, COQ8A, NAA80, SLC16A6P1, TRIM65,
AC004967.7, SRSF11, DCAF4L2, ZNF276, LYG1, ALKBH2, UNC119, PSEN2, DHRS11, CBY3, SMPD2, ZDHHC23, AUP1, BOLA1, OR1F12P, CTH, DUSP12, ABCD3, FAM222A, SUPT7L, IGF2BP1, LUC7L2, MNX1, IRX5, RP11-536L3.4,
PMS2P3, ATP5F1AP10, PAXBP1, TENT5A, RCC1, COG2, GCNT2, CTA-246H3.11, ENOX1, PPFIA3, GUCY1B2, RMND5A, UNK, PDE8A, HNRNPH1, TSPAN12, DXO, SASS6, NR1H3, TARBP2, NANOGP6, PDHX, SEC31A, PON2, NOP2,
PRTG, DENND11, PLCL2, NCAPD3, HMGXB3, ITGB3BP, RHEBP1, CSAG4, ADAMTSL5, MTCL1, HNRNPDL, ATXN7L2, PRSS53, SHMT2, KMT5C, ZNF692, RFX5, CENPF, ZBTB5, LUC7L3, RP11-381E24.4, PDCD6, GCSH, TRMT1, NDUFAF8,
DCAF8, RP11-411B6.6, MRRF, MTCO1P1, GPHRB, ZNF749, BCOR, FAM229A, NECAB3, ZGLP1, LRPPRC, PANK3, RP11-467H10.1, KLHL15, OVGP1, CORT, TRAP1, FIZ1, ABCG2, ESRP2, SSC4D, GKAP1, NLE1, AUH, RHBDL1
